Organism: Candida albicans SC5314
Source: Candida Genome Database phenotype annotations

Genes whose perturbation gives this phenotype (5):
- CAALFM_C404870CA (uncharacterized protein): null, homozygous diploid, classical genetics PMID:29203491
- CHS7 (Chs7p): null, homozygous diploid, classical genetics PMID:29203491
- ERG6 (sterol 24-C-methyltransferase): null, homozygous diploid, classical genetics PMID:29203491
- LEM3 (Lem3p): null, homozygous diploid, classical genetics PMID:29203491
- NCP1 (Ncp1p): null, homozygous diploid, classical genetics PMID:29203491

Phenotype: resistance to chemicals: decreased (GPI-C107)
Parent terms: is a resistance to chemicals: decreased
